# ADIPHENINE

Organism: Homo sapiens
Source: Probes & Drugs

Targets (11):
- ALDH1A1 (aldehyde dehydrogenase 1 family member A1): biochemical pActivity 4.78
- CHRM1 (cholinergic receptor muscarinic 1): biochemical pActivity 7.45
- CHRM2 (cholinergic receptor muscarinic 2): biochemical pActivity 7.45
- CHRM3 (cholinergic receptor muscarinic 3): biochemical pActivity 7.45
- CHRM4 (cholinergic receptor muscarinic 4): biochemical pActivity 7.45
- CHRM5 (cholinergic receptor muscarinic 5): biochemical pActivity 7.45
- CYP1A2 (cytochrome P450 family 1 subfamily A member 2): biochemical pActivity 5.3
- CYP2D6 (cytochrome P450 family 2 subfamily D member 6 (gene/pseudogene)): biochemical pActivity 5.3
- CYP3A4 (cytochrome P450 family 3 subfamily A member 4): biochemical pActivity 5.2
- HRH1 (histamine receptor H1): biochemical pActivity 4.77
- LMNA (lamin A/C): biochemical pActivity 6.25
